Kinome_471
Homo sapiens, DSigDB

Evidence: kinase inhibitor profiling, Roche panel

Targets (7):
- FLT4 (fms related receptor tyrosine kinase 4): Ki 5.01187 nM
- FLT3 (fms related receptor tyrosine kinase 3): Ki 6.30957 nM
- CSF1R (colony stimulating factor 1 receptor): Ki 7.94328 nM
- AXL (AXL receptor tyrosine kinase): Ki 3.16228 nM
- KIT (KIT proto-oncogene, receptor tyrosine kinase): Ki 3.16228 nM
- FLT1 (fms related receptor tyrosine kinase 1): Ki 1.0 nM
- KDR (kinase insert domain receptor): Ki 3.16228 nM
